GOCC_SECONDARY_LYSOSOME
Mus musculus, MSigDB 2026.2.Mm, GO cellular component

secondary lysosome

Exact source: GO:0005767

Members (28):
- Adam8 (a disintegrin and metallopeptidase domain 8)
- C9orf72 (C9orf72, member of C9orf72-SMCR8 complex)
- Cln3 (CLN3 lysosomal/endosomal transmembrane protein, battenin)
- Crhbp (corticotropin releasing hormone binding protein)
- Fth1 (ferritin heavy polypeptide 1)
- Ftl1 (ferritin light polypeptide 1)
- Gaa (glucosidase, alpha, acid)
- H2-Eb1 (histocompatibility 2, class II antigen E beta)
- H2-Eb2 (histocompatibility 2, class II antigen E beta2)
- Irgm1 (immunity-related GTPase family M member 1)
- Lamp1 (lysosomal-associated membrane protein 1)
- Lamp2 (lysosomal-associated membrane protein 2)
- Lrrk2 (leucine-rich repeat kinase 2)
- Map1lc3a (microtubule-associated protein 1 light chain 3 alpha)
- Map1lc3b (microtubule-associated protein 1 light chain 3 beta)
- Mpeg1 (macrophage expressed gene 1)
- Ncoa4 (nuclear receptor coactivator 4)
- Pfpl (pore forming protein-like)
- Pik3c3 (phosphatidylinositol 3-kinase catalytic subunit type 3)
- Pla2g5 (phospholipase A2, group V)
- Plekhm1 (pleckstrin homology and RUN domain containing M1)
- Plekhm2 (pleckstrin homology and RUN domain containing M2)
- Rab30 (RAB30, member RAS oncogene family)
- Rab39
- Rab39b (RAB39B, member RAS oncogene family)
- Slc48a1 (solute carrier family 48 (heme transporter), member 1)
- Sqstm1 (sequestosome 1)
- Stx17 (syntaxin 17)
